microRNA set: pyramidal neuron development (GO:0021860)
Species: Mus musculus
Database: miEAA, GO Annotations indirect mature

microRNAs (63):
mmu-miR-105 mmu-miR-124-3p mmu-miR-126a-5p mmu-miR-128-3p mmu-miR-129-1-3p mmu-miR-129-2-3p mmu-miR-129-5p mmu-miR-134-5p mmu-miR-150-5p mmu-miR-15a-5p mmu-miR-181a-5p mmu-miR-1896 mmu-miR-1943-5p mmu-miR-1b-5p mmu-miR-200a-3p mmu-miR-200b-3p mmu-miR-204-5p mmu-miR-211-5p mmu-miR-2183 mmu-miR-291a-3p mmu-miR-291a-5p mmu-miR-291b-5p mmu-miR-294-3p mmu-miR-295-3p mmu-miR-297a-5p
mmu-miR-297b-3p mmu-miR-29a-3p mmu-miR-302a-3p mmu-miR-302b-3p mmu-miR-302d-3p mmu-miR-3064-5p mmu-miR-3085-3p mmu-miR-3097-3p mmu-miR-3110-5p mmu-miR-338-3p mmu-miR-340-5p mmu-miR-3473d mmu-miR-34b-5p mmu-miR-425-5p mmu-miR-466a-3p mmu-miR-466b-3p mmu-miR-466c-3p mmu-miR-466d-3p mmu-miR-466e-3p mmu-miR-466f-3p mmu-miR-466g mmu-miR-466l-3p mmu-miR-466m-3p mmu-miR-466n-3p mmu-miR-466o-3p
mmu-miR-466p-3p mmu-miR-467f mmu-miR-467g mmu-miR-494-3p mmu-miR-509-5p mmu-miR-5125 mmu-miR-5127 mmu-miR-541-5p mmu-miR-664-3p mmu-miR-669m-3p mmu-miR-674-5p mmu-miR-717 mmu-miR-758-3p
